Organism: Homo sapiens
Source: Enrichr library DepMap WG CRISPR Screens Broad CellLines 2019
Set type: genes whose CRISPR knockout reduces the fitness of a cancer cell line
Resource: https://depmap.org/

Genes (327):
ABCG1, ACD, ACLY, ACSL3, ACTR5, ADSS2, AEBP1, AFDN, AKR1C1, ALAS1, ALDH18A1, ANKRD52, APC, ARHGAP11B, ARHGEF7, ARID2, ARMC6, ATIC, ATP5F1A, ATP5PF, ATXN10, ATXN7L3, B3GNT4, BACC1, BAZ1A,
BBLN, BCDIN3D, BORCS8, BRD1, BRD8, C12orf56, C3orf38, CAB39, CAD, CAND1, CAPS, CARM1, CARS2, CCDC12, CCDC62, CCL4L2, CCR5, CDC50A, CDK4, CENPP, CENPU, CEP97, CFAP410, CHTF18, CIT,
CLPS, CLUH, COQ5, COX11, COX20, COX6A1, COXFA4L2, CREBBP, CTBP2, CTC1, CYB5B, DBX2, DCPS, DDN, DDRGK1, DDX39B, DEFB118, DERL2, DIDO1, DLST, DNAJA1, DNMT1, DOLPP1, DPH1, DPH5,
DPH7, DYNC1LI2, DYNLT1, EAF1, EED, EIF5AL1, ERCC4, ESCO2, FAM120A2P, FAM186A, FANCI, FECH, FEZ2, FLII, FRG1, FZR1, GABPB1, GADD45GIP1, GARIN1A, GART, GATAD2A, GATC, GET4, GLI1, GLIPR1L1,
GOLGA6L10, GOLGA8R, GPHRA, GPI, GPR68, GPR84, GTF2F1, GTF2H2, GTSF1, H2AC14, H2AC18, H2BC18, H2BC3, H2BC5, H3C7, H4C12, HDAC7, HES7, HLA-A, HMBS, HNRNPA2B1, HNRNPCL1, HS6ST1, HSD11B1L, IDH3A,
IGF2, INO80B, ITGAV, ITGB5, KAT7, KCNC2, KCNT1, KCTD10, KDSR, KIF18B, KIF2C, KIF5A, KRTAP4-7, KXD1, LAIR2, LARP1, LARP4B, LCMT1, LCN6, LDB1, LIN52, LIN54, LLPH, LMNTD2, LPAR2,
LPCAT3, LSM10, MAD2L1BP, MARCHF9, MCRS1, MED23, MED24, MED25, MED27, MED31, MEMO1, MEX3A, MICOS13, MIMS1, MNT, MOB2, MOK, MRGPRX1, MRM2, MRM3, MRPL22, MRPL23, MRPL37, MRPL44, MRPL46,
MRPS28, MRTFA, MT2A, MTCH2, MTG1, MYB, MZF1, NAA30, NBPF6, NCKAP1L, NDUFA5, NECTIN2, NF2, NIPBL, NISCH, NME2, NPIPA5, NRAS, NUP50, NUP58, NXT1, OGDH, OGFR, OR4N2, OR6C3,
OSBP, OVCA2, P2RX4, P2RX7, PACS2, PAGR1, PAICS, PANK3, PARN, PCED1B, PDCL, PDE1C, PDS5A, PFAS, PFDN4, PITRM1, PNPLA7, POLE3, POLG, POLR1G, PPIAL4G, PPIP5K2, PRAMEF5, PRKAG1, PSMF1,
PUS1, RAB18, RAB7A, RAD1, RANBP3, RBM4, RBX1, RDH5, REXO2, RITA1, RNASEH2A, RNF26, RPIA, RPL13A, RPL35A, RPUSD3, RPUSD4, RRAGA, RSAD1, SAP130, SCAF11, SCNM1, SEC23A, SEC23IP, SEC24A,
SHOC2, SIMC1, SIVA1, SLBP, SLC19A3, SLC38A2, SLC39A5, SLC3A2, SLC4A7, SMARCA5, SMARCC1, SMARCD1, SP1, SP2, SPTSSA, SRA1, SREBF1, SSH1, STAC3, STN1, SUDS3, SUZ12, TADA1, TAF12, TAF4,
TAF6L, TAMALIN, TAPT1, TBC1D20, TBC1D3F, TBX3, TBX5, TEAD4, TEX2, TFPT, TIGD1, TIPRL, TNS2, TP53, TRIM28, TRIM49C, TRIP12, TRIP13, TRMT10C, TRMT6, TRMT61A, TRUB2, TSC22D2, TTC14, TUBA1A,
TUBA4A, TYW1B, UBE2C, UBE2S, UBIAD1, UCHL5, UFSP2, UMPS, UQCC1, UQCC2, UQCC3, UQCR10, USE1, USP17L5, VPS16, WASHC2C, WBP1L, WDR83, WDR83OS, XRCC1, YJEFN3, ZEB1, ZNF132, ZNF324, ZNF335,
ZNF511, ZNF622

Set: HCC15
